Organism: Mus musculus
Source: Rat Genome Database disease ontology annotations
Evidence codes: IAGP association of genotype and phenotype; IMP mutant phenotype; ISO sequence orthology

Genes annotated directly (4):
- Gp1bb (glycoprotein Ib, beta polypeptide): IAGP from MouseDO; IMP PMID:17095718; ISO from CTD; 4 more | severity, ISO PMID:28131619
- Gp9 (glycoprotein 9 platelet): ISO from CTD; ISO from OMIM; ISO from ClinVar PMID:15351858; 1 more | severity, ISO PMID:28131619
- Vwf (Von Willebrand factor): ISO PMID:14717981
- Gp1ba (glycoprotein 1b, alpha polypeptide): IAGP from MouseDO; ISO from CTD; ISO from OMIM; 7 more | treatment, ISO PMID:22044935

Disease: Bernard-Soulier syndrome
A blood coagulation disease characterized by autosomal recessive inheritance of mucosal bleeding, purpuric skin bleeding, epistaxis, and menorrhagia with prolonged bleeding times, enlarged platelets and absence of platelet aggregation in response to von Willebrand factor that has material basis in mutation in the GP1BA gene, the GP1BB gene, or the GP9 gene which are subunits of the platelet membrane von Willebrand factor receptor complex, glycoprotein Ib. The forms of BSS caused by homozygous or compound heterozygous mutation in these genes are here referred to as types A1, B, and C, respectively.
Identifier: DOID:2217
Synonyms: BDPLT1; Bernard-Soulier thrombopathy; BSS; deficiency of platelet glycoprotein 1b; deficiency of platelet glycoprotein Ib; Giant Platelet Syndrome
Parent terms: is a autosomal recessive disease; is a blood platelet disease; is a syndrome; is a Inherited Blood Coagulation Disease
Child terms with annotated genes: Bernard-Soulier syndrome type A2 (1); Bernard-Soulier Syndrome Type A1 (1); Bernard-Soulier Syndrome, Type C (1); Bernard-Soulier Syndrome, Autosomal Dominant (1)
